Organism: Arabidopsis thaliana
Source: Gene Ontology annotations
Aspect: cellular component
Evidence codes: IEA electronic annotation; IPI physical interaction

Genes annotated directly (1):
- AT5G62290 (nucleotide-sensitive chloride conductance regulator (ICln) family protein): part of, IPI with SmD3, AT3G07590, smB, SKB1 PMID:36423226; IEA

GO term: methylosome
A large (20 S) protein complex that possesses protein arginine methyltransferase activity and modifies specific arginines to dimethylarginines in the arginine- and glycine-rich domains of several spliceosomal Sm proteins, thereby targeting these proteins to the survival of motor neurons (SMN) complex for assembly into small nuclear ribonucleoprotein (snRNP) core particles. Proteins found in the methylosome include the methyltransferase JBP1 (PRMT5), pICln (CLNS1A), MEP50 (WDR77), and unmethylated forms of SM proteins that have RG domains.
Identifier: GO:0034709
Synonyms: 20S methylosome; 20S methyltransferase complex
Parent terms: is a methyltransferase complex; part of cytoplasm
